Organism: Homo sapiens
Source: Harmonizome dataset HMDB Metabolites of Enzymes
Set type: metabolite
Association: protein-metabolite associations by manual literature curation
Measurement: association by literature curation

Genes (34):
APOA1 APOA4 APOA5 APOB APOC3 APOE CD36 CEL CES1 CETP CPT1A CPT1B CPT2 DGAT1 DGAT2 LIPA LIPC LIPE LIPF LIPG LPL MGLL MOGAT1 MOGAT2 MOGAT3
MTTP P4HB PLB1 PNLIP PNLIPRP1 PNLIPRP2 PNPLA3 PNPLA4 SLC27A1

Gene set: TG(22:0/20:3n6/20:4(8Z,11Z,14Z,17Z))
Link: http://www.hmdb.ca/metabolites/HMDB46726
